# MHH-ES-1

Organism: Homo sapiens
Source: Harmonizome dataset GDSC Cell Line Gene Expression Profiles
Set type: cell line
Association: gene-cell line associations by differential expression of gene across cell lines
Measurement: gene expression by microarray

High expression (227):
R3HDM2, ACACB, CCDC90B, SAG, CLUL1, PRPF40A, PSMD14, POU3F1, NTAN1, KANK3, DIMT1, GRK5, YWHAE, TNS1, HOXD11, CACNA1I, HTR6, SNHG3, OTUD3, KCNN1, DOP1A, IL3, OPCML, ATIC, SYCP1,
NBPF10, GPR32, TOR1B, DNAJC8, ZDHHC3, SMPD1, COG7, LTBP4, GLG1, CUX2, KDSR, JAK1, TULP3, DAB1, ZFC3H1, YPEL5, SMARCC1, HOXD9, HEATR1, SLC5A6, VPS11, TRMT9B, POU6F1, NCAM2, CCDC59,
RAX, LIN7B, NPY1R, KDM4D, HOOK1, RYR2, ADAM18, EXOSC10, ZNF202, GFOD3P, RGL1, OLFM1, FAT4, FNTA, LONRF1, UBAP2L, MTR, CBX5, HSD17B2, RAB14, ISCU, UBR4, CTDSP1, NAB2, WWOX,
IPO9, CSRP1, MRPL22, LRP1B, RO60, TRIM25, SLCO5A1, NPFF, SUGP1, SCUBE3, LRP6, CSAD, ADRB3, EFNB1, ASAP1-IT1, SLC24A3, CCNT1, NKX2-2, HCRTR1, DDIT3, HNRNPD, PRCP, MGAT4C, NCKAP1L, KPNA6,
SIRT1, NPY5R, ALK, UTS2, CHD3, MACROH2A2, PZP, NRF1, TMEM100, ERLIN2, HOXC11, LPAR4, PEG3, SGCA, ASB6, ABTB2, LTK, ARC, OLFML3, STAT1, NOL8, AMH, DGKD, CELA3B, SLC17A7,
SORD, SH2B3, NGFR, MATN4, PTGER3, TM2D1, PEF1, SRM, MNT, TFAP4, FLCN, CCND1, TSN, FZD4, PSMD9, CSPG5, NUCKS1, TP53, NOSIP, PPP1R12A, TARBP2, TBX5, MLN, CRLF1, SNAPC4,
GMEB1, KRABD4, ALDH9A1, RNF122, HOXD3, FCGRT, ELN, SRRM1, IFI16, COL11A2, CLCN6, MAPT, GAS1, MUC3B, LY96, TBC1D15, GSTCD, MATR3, NVL, HNRNPC, RABGAP1, NDUFB11, GJC2, ZNF26, HOXC6,
HDLBP, TSPYL2, CYP7B1, COLGALT2, PRPS1L1, MRM3, KPNB1, CCK, PTBP2, SSH1, MYOM2, CYP17A1, ASGR1, GNA14, COPS7B, PAX7, GRIK5, SIM2, PRRC2B, RING1, MED27, SIX3, DHDDS, ITFG2, DLX4,
ZPR1, COL19A1, PCDH17, DOHH, CACNA1H, KLHL29, DCLRE1A, NXPE4, SFSWAP, POLE, CES1P1, CEP164, DNAJC11, CACNA1G, FAM124B, FLRT2, IMPG1, ADORA3, ZNF532, EIF5B, SNF8, ZG16, TNFAIP6, GPR162, KHDRBS3,
CDK13, NTNG1

Low expression (142):
OXSM, BCAR3, MANBA, ZFYVE21, ATP11A, APEH, CDK8, HNRNPF, TMC7, GEMIN6, LRP12, TMEM14A, UGP2, MAEA, QARS, TKT, GRM6, MRPL33, SEC13, LLGL1, AP1B1, TP63, MEF2C, DHRS7, TUSC2,
AATF, IFT20, ZNHIT3, MED4, DDX52, WDR1, SLC35H1, CWC25, SYTL2, GALNT1, NT5DC3, EIF2AK3, SDF2, SLC11A1, TRIM62, ANKH, FRYL, YOD1, MGST2, UGGT2, DDIT4, VEGFC, GFPT2, TOB1, AKTIP,
SLC26A6, DNAJB9, TMOD1, TVP23B, C1GALT1, ITGB3, CRLF3, PSD4, DCAF4, TM7SF2, DSC3, UBE2J1, ACLY, CDADC1, SDF2L1, LTBP1, PPM1H, ELL2, EIF1, UCHL3, TTC12, CREB3, CCDC71, FRAT2, STAT5B,
FAM3C, CCL16, SERINC3, ALDH1A3, EMC3, LMAN1, COX17, FXYD2, USP12, MKRN2, PIR, IFI30, UTP6, SMAP1, TWF2, IFNA14, CRELD1, MST1, OCM, TMEM9B, AACS, LY6G5C, FST, HDAC3, METRN,
INSIG1, SERTAD2, GPC5, MYO6, TSPYL1, ATF7, NUDT6, CNTNAP3B, RRN3, GLUD2, PDCD10, COXFA4L2, GBE1, PTPRM, BLTP2, ALDH3B1, MBP, NEK9, HEBP2, MLPH, KLRC4, ANKRD28, HIVEP2, PTPRE, RNF7,
RAB5A, SHANK2, SPCS1, TNIK, NIPAL3, THOC7, RAB27B, MGAT4B, SLC25A38, TNS3, B3GALT4, DHRS12, NABP2, SEC14L2, SAP18, AVPR1A, ARL6IP5
